Organism: Homo sapiens
Source: Enrichr library BioPlex 2017
Set type: proteins that physically interact with the named protein or belong to its complex
Resource: http://bioplex.hms.harvard.edu/

Genes (21):
- CALCOCO2 (calcium binding and coiled-coil domain 2)
- CCNA2 (cyclin A2)
- CCNB1 (cyclin B1)
- CCNE1 (cyclin E1)
- CCNH (cyclin H)
- CDK20 (cyclin dependent kinase 20)
- CDKN1B (cyclin dependent kinase inhibitor 1B)
- ERCC2 (ERCC excision repair 2, TFIIH core complex helicase subunit)
- ERCC3 (ERCC excision repair 3, TFIIH core complex helicase subunit)
- FKBP5 (FKBP prolyl isomerase 5)
- GTF2H2C_2 (GTF2H2 family member C, copy 2)
- HSP90AA1 (heat shock protein 90 alpha family class A member 1)
- HSP90AA4P (heat shock protein 90 alpha family class A member 4, pseudogene)
- HSP90AA5P (heat shock protein 90 alpha family class A member 5, pseudogene)
- HSP90AB1 (heat shock protein 90 alpha family class B member 1)
- HSP90AB3P (heat shock protein 90 alpha family class B member 3, pseudogene)
- HSP90AB4P (heat shock protein 90 alpha family class B member 4, pseudogene)
- MNAT1 (MNAT1 component of CDK activating kinase)
- PI4KB (phosphatidylinositol 4-kinase beta)
- TBC1D32 (TBC1 domain family member 32)
- ZBED1 (zinc finger BED-type containing 1)

Gene list: CDK7
